Decreased serum testosterone level
Homo sapiens, DisGeNET, all sources

UMLS: C4073137
Class: Finding

Score 0.1 to 0.3 (47):
NR0B1, CYB5A, CYP17A1, DUSP6, FGF8, FGFR1, FSHB, NR5A1, B4GALNT1, GATA4, GNRH1, GNRHR, ANOS1, KISS1, LEP, LEPR, LHB, LMNA, MAP3K1, NF2, PDGFB, POR, SMARCB1, SOX9, SRY,
VAMP7, TAC3, TACR3, WT1, FGF17, HS6ST1, ZMPSTE24, ZFPM2, NSMF, DHH, SUFU, WWOX, RBM28, SLC39A4, CHD7, WDR11, DMRT3, PROK2, DCAF17, SPRY4, KISS1R, PROKR2
